Organism: Homo sapiens
Source: Harmonizome dataset GO Cellular Component Annotations 2023
Set type: cellular component
Association: gene-cellular component associations from curated gene annotations
Measurement: association by literature curation

Genes (43):
- GTF2E2 (general transcription factor IIE subunit 2)
- PAAF1 (proteasomal ATPase associated factor 1)
- TAF6 (TATA-box binding protein associated factor 6)
- ERCC2 (ERCC excision repair 2, TFIIH core complex helicase subunit)
- ERCC3 (ERCC excision repair 3, TFIIH core complex helicase subunit)
- TAF4B (TATA-box binding protein associated factor 4b)
- TAF7 (TATA-box binding protein associated factor 7)
- TAF11L11 (TATA-box binding protein associated factor 11 like 11)
- GTF2H2 (general transcription factor IIH subunit 2)
- TAF9B (TATA-box binding protein associated factor 9b)
- GTF2A1 (general transcription factor IIA subunit 1)
- GTF2H4 (general transcription factor IIH subunit 4)
- TAF11L13 (TATA-box binding protein associated factor 11 like 13)
- GTF2A2 (general transcription factor IIA subunit 2)
- TAF12 (TATA-box binding protein associated factor 12)
- TAF5 (TATA-box binding protein associated factor 5)
- GTF2B (general transcription factor IIB)
- TAF7L (TATA-box binding protein associated factor 7 like)
- TAF9 (TATA-box binding protein associated factor 9)
- TAF4 (TATA-box binding protein associated factor 4)
- TAF1L (TATA-box binding protein associated factor 1 like)
- TAF3 (TATA-box binding protein associated factor 3)
- TAF10 (TATA-box binding protein associated factor 10)
- GTF2H3 (general transcription factor IIH subunit 3)
- GTF2F1 (general transcription factor IIF subunit 1)
- TAF2 (TATA-box binding protein associated factor 2)
- TAF1 (TATA-box binding protein associated factor 1)
- TAF8 (TATA-box binding protein associated factor 8)
- TAF11 (TATA-box binding protein associated factor 11)
- TAF11L9 (TATA-box binding protein associated factor 11 like 9)
- GTF2E1 (general transcription factor IIE subunit 1)
- LOC391746
- TAF11L12 (TATA-box binding protein associated factor 11 like 12)
- TBP (TATA-box binding protein)
- LOC391742
- GTF2H5 (general transcription factor IIH subunit 5)
- LOC102723526
- TAF5L (TATA-box binding protein associated factor 5 like)
- TAF11L14 (TATA-box binding protein associated factor 11 like 14)
- TAF13 (TATA-box binding protein associated factor 13)
- TCEA1 (transcription elongation factor A1)
- LOC646103
- LOC646066

Gene set: transcription factor TFIID complex
A complex composed of TATA binding protein (TBP) and TBP associated factors (TAFs); the total mass is typically about 800 kDa. Most of the TAFs are conserved across species. In TATA-containing promoters for RNA polymerase II (Pol II), TFIID is believed to recognize at least two distinct elements, the TATA element and a downstream promoter element. TFIID is also involved in recognition of TATA-less Pol II promoters. Binding of TFIID to DNA is necessary but not sufficient for transcription initiation from most RNA polymerase II promoters. (Gene Ontology, GO_0005669)
Link: http://amigo.geneontology.org/amigo/term/GO:0005669
